GO term: negative regulation of cell proliferation involved in kidney development
Species: Xenopus laevis
Database: Gene Ontology annotations
Description: Any process that stops, prevents or reduces the frequency, rate or extent of cell proliferation involved in kidney development.
Identifier: GO:1901723
Synonyms: down regulation of cell proliferation involved in kidney development; down-regulation of cell proliferation involved in kidney development; downregulation of cell proliferation involved in kidney development
Parent terms: is a negative regulation of cell population proliferation
Regulates: negatively regulates cell proliferation involved in kidney development
Aspect: biological process
Evidence codes: ISS sequence or structural similarity

Genes annotated directly (1):
- flcn.S (folliculin S homeolog): acts upstream of or within, ISS
